Gene set: negative regulation of protein ubiquitination involved in ubiquitin-dependent protein catabolic process
Species: Homo sapiens
Database: Harmonizome dataset GO Biological Process Annotations
Description: Any process that stops, prevents, or reduces the frequency, rate or extent of protein ubiquitination involved in ubiquitin-dependent protein catabolic process. (Gene Ontology, GO_2000059)
Link: http://amigo.geneontology.org/amigo/term/GO:2000059
Set type: biological process
Association: gene-biological process associations from curated gene annotations
Measurement: association by literature curation

Genes (7):
WNT1, SUFU, HFE, PDCL3, PML, PSEN1, TRIM39
